# CoA-ligase activity

Organism: Mus musculus
Source: Gene Ontology annotations
Aspect: molecular function
Evidence codes: IBA biological aspect of ancestor

Catalysis of the reaction: substrate + ATP + CoASH = AMP + diphosphate + substrate-CoA.

Genes annotated directly (1):
- Acsf3 (acyl-CoA synthetase family member 3): enables, IBA

Further genes annotated to more specific terms (28):
- Aacs (acetoacetyl-CoA synthetase)
- Acsbg1 (acyl-CoA synthetase bubblegum family member 1)
- Acsbg2 (acyl-CoA synthetase bubblegum family member 2)
- Acsbg3 (acyl-CoA synthetase bubblegum family member 3)
- Acsf2 (acyl-CoA synthetase family member 2)
- Acsl1 (acyl-CoA synthetase long-chain family member 1)
- Acsl3 (acyl-CoA synthetase long-chain family member 3)
- Acsl4 (acyl-CoA synthetase long-chain family member 4)
- Acsl5 (acyl-CoA synthetase long-chain family member 5)
- Acsl6 (acyl-CoA synthetase long-chain family member 6)
- Acsm1 (acyl-CoA synthetase medium-chain family member 1)
- Acsm2 (acyl-CoA synthetase medium-chain family member 2)
- Acsm3 (acyl-CoA synthetase medium-chain family member 3)
- Acsm4 (acyl-CoA synthetase medium-chain family member 4)
- Acsm5 (acyl-CoA synthetase medium-chain family member 5)
- Acss1 (acyl-CoA synthetase short-chain family member 1)
- Acss2 (acyl-CoA synthetase short-chain family member 2)
- Acss3 (acyl-CoA synthetase short-chain family member 3)
- Dip2a (disco interacting protein 2 homolog A)
- Slc27a1 (solute carrier family 27 (fatty acid transporter), member 1)
- Slc27a2 (solute carrier family 27 (fatty acid transporter), member 2)
- Slc27a3 (solute carrier family 27 (fatty acid transporter), member 3)
- Slc27a4 (solute carrier family 27 (fatty acid transporter), member 4)
- Slc27a5 (solute carrier family 27 (fatty acid transporter), member 5)
- Slc27a6 (solute carrier family 27 (fatty acid transporter), member 6)
- Sucla2 (succinate-Coenzyme A ligase, ADP-forming, beta subunit)
- Suclg1 (succinate-CoA ligase, GDP-forming, alpha subunit)
- Suclg2 (succinate-Coenzyme A ligase, GDP-forming, beta subunit)

Identifier: GO:0016405
Parent terms: is a acid-thiol ligase activity
Child terms with annotated genes: acetyl-CoA synthetase activity (4); succinate-CoA ligase activity (3); benzoate-CoA ligase activity (2); acetoacetate-CoA ligase activity (1); cholate-CoA ligase activity (2); malate-CoA ligase activity (2); phytanate-CoA ligase activity (2); pristanate-CoA ligase activity (2); malonyl-CoA synthetase activity (1); fatty acid-CoA ligase activity (25)
